Organism: Mus musculus
Source: Mouse Genome Informatics, Mammalian Phenotype annotations of single-gene genotypes

Genes whose perturbation gives this phenotype (8):
- Clock (clock circadian regulator): Clock<m1Jt>/Clock<m1Jt> PMID:21123577
- Gprin3 (GPRIN family member 3): Gprin3<em1Sns>/Gprin3<em1Sns> PMID:31363062
- Gt(ROSA)26Sor (gene trap ROSA 26, Philippe Soriano): Gt(ROSA)26Sor<tm48(HTT)Arte>/Gt(ROSA)26Sor<+> PMID:26025364
- Htt (huntingtin): Htt<tm4Mem>/Htt<tm4Mem> PMID:10699173; Htt<tm4Mem>/Htt<+> PMID:10699173; Htt<tm5Mem>/Htt<+> PMID:10699173; 1 more
- Shank3 (SH3 and multiple ankyrin repeat domains 3): Shank3<tm2Gfng>/Shank3<tm2Gfng> PMID:21423165
- Slitrk5 (SLIT and NTRK-like family, member 5): Slitrk5<tm2Vlcg>/Slitrk5<tm2Vlcg> PMID:20418887
- Sp9 (trans-acting transcription factor 9): Sp9<tm1.1Zyan>/Sp9<tm1.1Zyan> PMID:27452460
- Zswim6 (zinc finger SWIM-type containing 6): Zswim6<tm1.2Itl>/Zswim6<tm1.2Itl> PMID:28433741

Phenotype: abnormal medium spiny neuron morphology
any structural anomaly of the inhibitory projection neurons located in the striatum that integrate glutamatergic signals arising from the cerebral cortex and thalamus
Identifier: MP:0008462
Synonyms: abnormal MSN morphology
Parent terms: is a abnormal neuron morphology; is a abnormal striatum morphology
